Organism: Homo sapiens
Source: Probes & Drugs

Targets (8):
- KMT2A (lysine methyltransferase 2A): biochemical pActivity 4.45
- TP53 (tumor protein p53): biochemical pActivity 6.3
- EPAS1 (endothelial PAS domain protein 1): cellular pActivity 5.7
- PAX8 (paired box 8): cellular pActivity 5.65
- ATP1A4 (ATPase Na+/K+ transporting subunit alpha 4): biochemical pActivity 8.62
- ATP1B1 (ATPase Na+/K+ transporting subunit beta 1): biochemical pActivity 8.62
- MEN1 (menin 1): biochemical pActivity 4.45
- HIF1A (hypoxia inducible factor 1 subunit alpha): cellular pActivity 5.7

Compound: STROPHANTHIDIN
